Organism: Candida dubliniensis CD36
Source: Gene Ontology annotations
Aspect: molecular function
Evidence codes: IEA electronic annotation

Genes annotated directly (2):
- CAG1 (guanine nucleotide-binding protein subunit alpha): enables, IEA
- GPA2 (guanine nucleotide-binding protein subunit alpha): enables, IEA

GO term: G protein-coupled receptor binding
Binding to a G protein-coupled receptor.
Identifier: GO:0001664
Synonyms: G protein coupled receptor binding; G-protein coupled receptor binding
Parent terms: is a signaling receptor binding
